Disease: Malignant neoplasm of gastrointestinal tract
Species: Homo sapiens
Database: DisGeNET, all sources
UMLS: C0685938
Class: Neoplastic Process

Score 0.3 or more (4):
- ERBB2 (erb-b2 receptor tyrosine kinase 2)
- APC (APC regulator of Wnt signaling pathway)
- HIC1 (HIC ZBTB transcriptional repressor 1)
- GDF15 (growth differentiation factor 15)

Score 0.1 to 0.3 (4):
CEACAM5, PTGS2, TP53, TYMS

Score below 0.1, mostly text-mined (415):
EGFR, MLH1, KRAS, SMAD4, MT-CO2, MTCO2P12, CD274, CTNNB1, DPYD, GAST, IGF1R, ABCB1, AURKA, CEACAM3, CEACAM7, TYMP, HIF1A, IGF1, MSH2, PSG2, STAT3, SCO2, YAP1, PLCE1, CD44,
CRP, CYP2E1, EGF, FHL2, HSP90AA1, IL6, IL10, IL18, PPARG, MAPK3, TNF, VEGFA, HMGA2, LGR5, OLFM4, TBC1D9, SRPX2, HPGDS, UGT1A1, XAF1, MIR146A, MIR149, HOTAIR, AFP, JAG1,
ALOX5, APEX1, BAK1, BAX, BCL2, BDNF, BMI1, BRAF, BRCA2, RUNX3, CBR1, CDH1, CDX2, DCC, NQO1, GSTM1, GSTT1, MSH6, HGF, HPGD, HRAS, IFNA1, IFNA13, IL11, SMAD2,
MET, MAP3K11, MMP1, MMP2, MT-CO1, MYC, NGF, ODC1, PIK3CA, PIK3CB, PIK3CD, PIK3CG, PMS2, PTEN, PTGS1, STK11, TERT, TK1, CXCR4, PSCA, KLF4, CTCF, HPSE, COPE, SIRT1,
ACAD8, FOXP3, DNAJC27, UGT1A7, REG4, MIR148A, MIR152, MIR17, MIR210, ABO, ACVR2A, ACYP2, PARP1, AGRP, AGT, AHR, AKT1, ALB, ALDH2, ALPP, ANXA1, ABCC6, AREG, ATM, CFB,
CEACAM1, BMP4, BNIP3, BRCA1, BTC, BUB1, CASP3, CASP5, CASP8, CBS, CCK, CD14, CDKN1B, CDKN2A, CDKN2B, CDO1, CDX1, CDX4, CFTR, CHI3L1, ABCC2, CRKL, CSF3, CST4, CUX1,
CYP1A1, CYP2C19, CYP3A4, CYP3A5, CYP19A1, DAPK1, ACE, DECR1, DMBT1, DNAH8, DOCK1, EPHA2, SLC29A1, ERBB3, ERCC1, ESR1, EZH2, F2, FEN1, FGFR2, FHL1, FOXC1, FOXM1, FLT1, NR5A2,
FUT4, B4GALNT1, GDF10, GHR, GNAS, GNG7, RAPGEF1, GRP, GSK3B, GSTP1, GUCY2C, HCLS1, HDAC1, HSF1, HSPA4, HSPA5, HSPB1, HSPB2, IDH1, IFNA2, IGF2R, IL1RN, IL2RB, IL4, IL4R,
CXCL8, IL13, IL17A, IRF1, JAK1, CD82, KCNQ1, KIFC1, KRT18, KRT19, LEP, LGALS1, LGALS9, LPA, SMAD7, MAGEA1, MAGEA3, MAL, MDM2, MGMT, FOXO4, MMP3, MMP7, MMP9, MMP16,
MRE11, ABCC1, MSH3, MST1R, MTHFR, MUC1, MUC2, MUC6, MUTYH, CEACAM6, NELL2, NFATC3, NID1, NOTCH1, OGG1, P2RX5, PAK3, PRKN, PDCD1, PKD2, PLA2G1B, PLOD1, PLXNB1, MAPK1, MAPK8,
MAP2K2, KLK10, PSMB8, TAS2R38, PVT1, RAB1A, REG1A, RGS16, RPA1, RPL13, RPS6KB1, SORT1, S100A4, S100A9, S100P, SATB1, SDC1, SELENOP, SLC1A2, SLC8A1, SOX2, SOX10, SPARC, SPTBN1, TAC1,
TACR1, TCF4, TCF3, TCF7L2, ZEB1, TFF2, TFF3, TGFA, TGFB1, TGFBR2, THPO, TIMP1, TNFRSF1B, TSG101, TTR, UCHL1, UMPS, VDR, VEGFC, EZR, WNT2, WNT6, XIST, XRCC1, ZIC1,
GPR68, NRIP1, AXIN1, AXIN2, TEAD2, KHSRP, TNFRSF14, FADD, NRP2, MBD4, HSPB3, ARTN, CLDN2, EBAG9, AURKB, PTTG1, ABCG2, ATG5, BAG3, IQCB1, HDAC9, ZEB2, NET1, TUBB3, UBD,
AGR2, TXNIP, LILRB1, STIP1, PRDM5, PSIP1, PKP3, WIF1, CHEK2, SIRT2, ADGRL2, PRDX5, NIPBL, ASF1A, NOX1, SIGLEC7, PDCD4, SLCO1B3, DUOX2, APIP, TLR9, KRT20, RNF43, CASZ1, MEG3,
ZNF331, CMAS, CFC1, STK31, KIF15, AKR1B10, JPH3, NDRG2, KLHL1, ZFYVE28, ALX4, NOD2, HHIP, MARCKSL1, ZSCAN18, MMEL1, KREMEN2, MUL1, NLRX1, WLS, CLPTM1L, FAM107B, HAVCR2, MUC16, SFXN1,
B4GALNT2, DOCK11, DAB2IP, CBLL2, SPRED2, RICTOR, TAS2R46, COPD, NANOGP8, MIR122, MIR125A, MIR137, MIR145, MIR185, MIR195, MIR20A, MIR203A, MIR204, MIR23A, MIR30E, MIR31, MIR34B, MIR17HG, MIR328, MIR375,
MIR499A, CRNDE, MIR605, MUC5B, SYCE1L, CD24, MIR1246, MIR23C, CCAT1, MIR4715, PCAT1, LSINCT5, LOC102724560, CDR1-AS, LOC110806263
